Organism: Escherichia coli K-12
Source: Gene Ontology annotations
Aspect: molecular function
Evidence codes: EXP inferred from experiment; IBA biological aspect of ancestor; IDA direct assay; IEA electronic annotation; IMP mutant phenotype

Genes annotated directly (6):
- kup (K(+):H(+) symporter Kup): enables, IDA PMID:2649491; IMP PMID:8226635; IEA; IBA
- trkH (K(+) transporter TrkH): enables, EXP PMID:1987159; IMP PMID:7896723; IBA
- trkG (Na(+)-dependent K(+) transporter TrkG): enables, EXP PMID:1987159; IMP PMID:1987159; IMP PMID:7896723; IBA
- cvrA (putative K(+):H(+) antiporter): enables, IEA
- kefC (K(+) : H(+) antiporter KefC): enables, IEA
- trkA (NAD-binding component of Trk potassium transporters): enables, IEA

Further genes annotated to more specific terms (12):
kch mdfA kdpB ydfJ yrbG kdpF kefB mdtM kdpC kdpA yjcE chaA

GO term: potassium ion transmembrane transporter activity
Enables the transfer of potassium ions (K+) from one side of a membrane to the other.
Identifier: GO:0015079
Synonyms: potassium transporter activity
Parent terms: is a metal ion transmembrane transporter activity
Child terms with annotated genes: potassium channel activity (5); P-type potassium transmembrane transporter activity (4); potassium:chloride symporter activity (2); potassium:proton symporter activity (1); solute:potassium antiporter activity (8)
